# GOBP_RESPONSE_TO_UV

Organism: Homo sapiens
Source: MSigDB 2026.2.Hs, GO biological process

response to UV

Members (130):
RUVBL2, SIRT1, H2AC25, WRN, RHNO1, POLD1, TP53, ELANE, ATR, MAP3K4, MAP3K20, MSH6, MMP1, MAPK13, IL12B, POLD3, MMP3, EIF2AK4, SDE2, XPC, CDKN1A, ERCC4, NSMCE3, OPN3, DDB1,
USP28, CDKN2D, ATF4, UBE2B, ST20, NLRP1, AQP1, RPAIN, SDF4, TAF1, AKT1, MSH2, MAPK14, MAP2K7, EGFR, CUL4A, RPL26, TMEM161A, TRIM32, USF1, POLK, ZBTB1, GTF2H2, PRIMPOL, CAT,
BAK1, DDB2, CRIP1, RBX1, DTL, BRSK1, NEDD4, ERCC5, MMP2, DHX36, SIRT6, TRIAP1, ALDH3A1, PTPRK, CCND1, CIRBP, SCARA3, EIF2S1, MEN1, KDM1A, OPN1SW, SMPD1, CUL4B, FEN1, COPS9,
STK11, IL12A, N4BP1, XPA, METTL3, GPX1, SERPINB13, HYAL1, NOC2L, MAP4K3, CASP9, PCNA, MDM2, CCAR2, FBXW7, ZRANB3, IVL, ERCC3, DCUN1D3, AURKB, MFAP4, CERS1, PARP1, ERCC1, RHBDD1,
UBE4B, TYR, PCLAF, MAPK11, USP1, YY1, ACTR5, PRKAA1, DSG1, TP53I13, MMP9, BCL3, POLH, HYAL2, PRKCD, MME, TIMP1, PPID, OPN5, HYAL3, UBE2A, RELA, ERCC8, UVSSA, INO80,
MC1R, MYC, MAPK8, NPM1, SPRTN

Exact source: GO:0009411
